Autosomal recessive cutis laxa type 2B
Homo sapiens, Orphanet rare diseases and associated genes

A rare, hereditary, developmental defect with connective tissue involvement characterized by cutis laxa of variable severity, in utero growth restriction, congenital hip dislocation and joint hyperlaxity, wrinkling of the skin, in particular the dorsum of hands and feet, and progeroid facial features. Hypotonia, developmental delay, and intellectual disability are common. In addition, cataracts, corneal clouding, wormian bones, lipodystrophy and osteopenia have been reported.

Identifier: ORPHA:357064
Parent terms: is a Autosomal recessive cutis laxa type 2

Associated genes (1):
- PYCR1 (pyrroline-5-carboxylate reductase 1): disease-causing germline mutation(s) (loss of function), PMID:19576563
